Organism: Rattus norvegicus
Source: Gene Ontology annotations
Aspect: molecular function
Evidence codes: IEA electronic annotation; ISO sequence orthology; ISS sequence or structural similarity

Genes annotated directly (1):
- Aass (aminoadipate-semialdehyde synthase): enables, IEA; ISS; ISO

GO term: saccharopine dehydrogenase (NADP+, L-lysine-forming) activity
Catalysis of the reaction: L-saccharopine + H2O + NADP+ = 2-oxoglutarate + L-lysine + H+ + NADPH.
Identifier: GO:0047130
Parent terms: is a saccharopine dehydrogenase activity
